# Pan-Chung-Bellen syndrome

Organism: Danio rerio
Source: Alliance of Genome Resources disease annotations
Evidence codes: IEA electronic annotation

A syndromic intellectual disability characterized by developmental delay, impaired intellectual development, dysmorphic features, and congenital anomalies in cardiovascular, skeletal, gastrointestinal, renal, and urogenital systems that has material basis in heterozygous mutation in the FRY-like transcription coactivator gene on chromosome 4p11.

Associated genes (1):
- fryl (FRY like transcription coactivator): implicated via orthology, IEA based on FRYL (Hsa)

Identifier: DOID:0061146
Synonyms: FRYL RELATED DISORDER; PCBS
Parent terms: is a autosomal dominant disease; is a syndromic intellectual disability; is a Multiple Abnormalities
